heme A biosynthetic process
Arabidopsis thaliana, Gene Ontology annotations

The chemical reactions and pathways resulting in the formation of heme A, a derivative of heme found in cytochrome aa3.

Identifier: GO:0006784
Synonyms: haem A biosynthesis; haem A biosynthetic process; heme A anabolism; heme A biosynthesis; heme A formation; heme A synthesis
Parent terms: is a heme biosynthetic process
Aspect: biological process
Evidence codes: IBA biological aspect of ancestor; IEA electronic annotation

Genes annotated directly (2):
- COX15 (cytochrome c oxidase 15): involved in, IEA; IBA
- COX10 (cytochrome c oxidase 10): involved in, IBA
